Disease: Pallor
Species: Rattus norvegicus
Database: Rat Genome Database disease ontology annotations
Description: A clinical manifestation consisting of an unnatural paleness of the skin.
Identifier: DOID:9005736
Synonyms: Pallors
Parent terms: is a Skin Manifestations
Evidence codes: ISO sequence orthology

Genes annotated directly (7):
- Ep300 (EP300 lysine acetyltransferase): ISO from ClinVar PMID:25741868
- Gabrg2 (gamma-aminobutyric acid type A receptor subunit gamma 2): ISO from ClinVar PMID:25741868
- Dock8 (dedicator of cytokinesis 8): ISO from ClinVar PMID:25741868
- Rps19 (ribosomal protein S19): ISO from ClinVar PMID:10753603
- Smarca2 (SWI/SNF related BAF chromatin remodeling complex subunit ATPase 2): ISO from ClinVar PMID:22366787
- F8 (coagulation factor VIII): ISO from ClinVar
- Fgf10 (fibroblast growth factor 10): ISO from ClinVar PMID:25741868
